Cardiomyocyte, Embryo
Homo sapiens, CellMarker 2.0

Cell Ontology: CL:0002495
Papers: Tomatidine-stimulated maturation of human embryonic stem cell-derived cardiomyocytes for modeling mitochondrial dysfunction. Cell death & disease 2020 (PMID 33127884)
Tissue: Embryo
Condition: normal

Marker genes (10):
- HEPACAM (hepatic and glial cell adhesion molecule): experiment (PMID 33127884)
- MLC2v: experiment (PMID 33127884)
- MYH6 (myosin heavy chain 6): experiment (PMID 33127884)
- MYH7 (myosin heavy chain 7): experiment (PMID 33127884)
- MYL2 (myosin light chain 2): experiment (PMID 33127884)
- MYL7 (myosin light chain 7): experiment (PMID 33127884)
- TNNI3 (troponin I3, cardiac type): reported as cTnI; experiment (PMID 33127884)
- TNNT2 (troponin T2, cardiac type): reported as cTnT; experiment (PMID 33127884)
- α-MHC: experiment (PMID 33127884)
- β-MHC: experiment (PMID 33127884)
